Organism: Mus musculus
Source: CellMarker 2.0
Tissue: Pancreas
Condition: normal

Marker genes (2):
- Mrc1 (mannose receptor, C type 1): reported as CD206; experiment (PMID 33723230)
- Cd163 (CD163 antigen): experiment (PMID 33723230)

Cell type: M2 macrophage, Pancreas
Cell Ontology: CL:0000890
Papers: Neddylation pathway alleviates chronic pancreatitis by reducing HIF1α-CCL5-dependent macrophage infiltration. Cell death & disease 2021 (PMID 33723230)
